Organism: Mus musculus
Source: Mouse Genome Informatics, Mammalian Phenotype annotations of single-gene genotypes

Genes whose perturbation gives this phenotype (1):
- Cyp11b1 (cytochrome P450, family 11, subfamily b, polypeptide 1): Cyp11b1<tm1Chjk>/Cyp11b1<tm1Chjk> PMID:19029289

Phenotype: decreased urine corticosterone level
a reduced amount of corticosterone in the urine compared to the normal state
Identifier: MP:0011550
Parent terms: is a abnormal urine corticosterone level; is a decreased urine hormone level; is a decreased lipid level
